GO term: filamentous actin
Species: Dictyostelium discoideum
Database: Gene Ontology annotations
Description: A two-stranded helical polymer of the protein actin.
Identifier: GO:0031941
Synonyms: F-actin
Parent terms: is a protein-containing complex; part of actin filament
Aspect: cellular component
Evidence codes: IDA direct assay

Genes annotated directly (10):
- DDB_G0279649 (Arf GTPase activating protein): part of, IDA PMID:23264736
- DDB_G0283441 (hypothetical protein): part of, IDA PMID:25609090
- limC (LIM-type zinc finger-containing protein): part of, IDA PMID:12374734
- abpB (34 kDa actin-binding protein): is active in, IDA (existence overlaps asexual reproduction) PMID:3284657
- DDB_G0272368 (hypothetical protein): part of, IDA PMID:22809629
- paxB (hypothetical protein): part of, IDA PMID:21531871
- DDB_G0281803 (SAP DNA-binding domain-containing protein): part of, IDA PMID:23616924
- DDB_G0281669 (hypothetical protein): part of, IDA PMID:22307974
- limD1 (LIM-type zinc finger-containing protein): part of, IDA PMID:12374734
- pldB (phospholipase D1): part of, IDA PMID:21531871
